Gene set: protein localization to ciliary transition zone
Species: Homo sapiens
Database: Harmonizome dataset GO Biological Process Annotations 2023
Link: http://amigo.geneontology.org/amigo/term/GO_1904491
Set type: biological process
Association: gene-biological process associations from curated gene annotations
Measurement: association by literature curation

Genes (8):
CC2D2A, CC2D2B, MAPK15, NPHP4, SPATA7, TCTN1, TCTN2, TMEM107
